cell projection morphogenesis
Mus musculus, Gene Ontology annotations

The process in which the anatomical structures of a cell projection are generated and organized.

Identifier: GO:0048858
Parent terms: is a anatomical structure morphogenesis; is a cell projection organization; part of cell morphogenesis
Child terms with annotated genes: glial cell projection elongation (3); plasma membrane bounded cell projection morphogenesis (564)
Aspect: biological process
Further genes annotated only to more specific terms: 567
Evidence codes: IMP mutant phenotype

Genes annotated directly (1):
- Pacsin2 (protein kinase C and casein kinase substrate in neurons 2): involved in, IMP PMID:20188097
